PMC3025468__F11
Homo sapiens, Harmonizome dataset PFOCR Pathway Figure Associations 2023

Compartmentalization of TNF-R1 signalling and A-SMase activation (Pathway Figure Optical Character Recognition, )

Study: PMC3025468
Link: https://pfocr.wikipathways.org/figures/PMC3025468__F11.html
Set type: pathway

Genes (8):
- CASP3 (caspase 3)
- FADD (Fas associated via death domain)
- TNF (tumor necrosis factor)
- TRADD (TNFRSF1A associated via death domain)
- CTSD (cathepsin D)
- CASP9 (caspase 9)
- BID (BH3 interacting domain death agonist)
- CASP7 (caspase 7)
